Organism: Mus musculus (genes given as human orthologs)
Source: Harmonizome dataset MPO Gene-Phenotype Associations
Set type: phenotype
Association: gene-phenotype associations from phenotyping studies of knockout mice
Measurement: association by various assays depending on phenotype

Genes (14):
- RB1 (RB transcriptional corepressor 1)
- MEN1 (menin 1)
- CDKN1B (cyclin dependent kinase inhibitor 1B)
- AIP (AHR interacting HSP90 co-chaperone)
- POMC (proopiomelanocortin)
- PRDM2 (PR/SET domain 2)
- FOXO3 (forkhead box O3)
- HELQ (helicase, POLQ like)
- THRB (thyroid hormone receptor beta)
- DRD2 (dopamine receptor D2)
- CDKN2C (cyclin dependent kinase inhibitor 2C)
- RINT1 (RAD50 interactor 1)
- PRL (prolactin)
- CUL9 (cullin 9)

Gene set: increased pituitary gland tumor incidence
greater than the expected number of neoplams in the pituitary gland occurring in a specific population in a given time period (Mammalian Phenotype Ontology, MP_0010320)
Link: http://www.informatics.jax.org/searches/Phat.cgi?id=MP:0010320
